# arrestin

Organism: Homo sapiens
Source: Harmonizome dataset GeneRIF Biological Term Annotations
Set type: biological term
Association: gene-biological term associations from literature-supported statements describing functions of genes
Measurement: association by literature curation

Genes (28):
ADRB1, ADRB2, ARF6, ARR3, ARRB1, ARRB2, ARRDC3, ARRDC4, AVPR2, BDKRB2, CCL21, CCR7, CXCR2, ENO2, FPR1, GHSR, HRH2, HTR2A, MAPK10, MDM2, NHERF1, NR4A1, P2RY12, PTH1R, SAG,
SNCA, TGFBR3, TXNIP
